Organism: Homo sapiens
Source: DisGeNET, all sources
Class: Disease or Syndrome

Score 0.3 or more (18):
- PTGS2 (prostaglandin-endoperoxide synthase 2)
- CAT (catalase)
- MMP9 (matrix metallopeptidase 9)
- NOS3 (nitric oxide synthase 3)
- IL1B (interleukin 1 beta)
- VEGFA (vascular endothelial growth factor A)
- TNF (tumor necrosis factor)
- PTGS1 (prostaglandin-endoperoxide synthase 1)
- NOS2 (nitric oxide synthase 2)
- ADM (adrenomedullin)
- CCK (cholecystokinin)
- EGF (epidermal growth factor)
- EPO (erythropoietin)
- NRG1 (neuregulin 1)
- IAPP (islet amyloid polypeptide)
- LEP (leptin)
- VGF (VGF nerve growth factor inducible)
- GHRL (ghrelin and obestatin prepropeptide)

Score 0.1 to 0.3 (34):
- TFF1 (trefoil factor 1)
- MUC5AC (mucin 5AC, oligomeric mucus/gel-forming)
- AGT (angiotensinogen)
- ANGPT1 (angiopoietin 1)
- MUC6 (mucin 6, oligomeric mucus/gel-forming (gene/pseudogene))
- SST (somatostatin)
- TEK (TEK receptor tyrosine kinase)
- ANGPT2 (angiopoietin 2)
- FAS (Fas cell surface death receptor)
- FASLG (Fas ligand)
- BAD (BCL2 associated agonist of cell death)
- BCL2 (BCL2 apoptosis regulator)
- BCL2L1 (BCL2 like 1)
- CASP3 (caspase 3)
- CFTR (CF transmembrane conductance regulator)
- F13A1 (coagulation factor XIII A chain)
- IDUA (alpha-L-iduronidase)
- FOXO4 (forkhead box O4)
- MMP2 (matrix metallopeptidase 2)
- MMP3 (matrix metallopeptidase 3)
- MMP13 (matrix metallopeptidase 13)
- OXT (oxytocin/neurophysin I prepropeptide)
- OXTR (oxytocin receptor)
- MAPK1 (mitogen-activated protein kinase 1)
- MAPK3 (mitogen-activated protein kinase 3)
- PTGER1 (prostaglandin E receptor 1)
- TIMP1 (TIMP metallopeptidase inhibitor 1)
- HRH3 (histamine receptor H3)
- COL18A1 (collagen type XVIII alpha 1 chain)
- PLA2G4A (phospholipase A2 group IVA)
- WFS1 (wolframin ER transmembrane glycoprotein)
- ERGIC1 (endoplasmic reticulum-golgi intermediate compartment 1)
- ARID1B (AT-rich interaction domain 1B)
- CISD2 (CDGSH iron sulfur domain 2)

Score below 0.1, mostly text-mined (84):
MT-CO2, MTCO2P12, CXCL8, S100A8, HGF, NFE2L2, PSCA, CYP2C19, HLA-DRB1, IFNG, IL1RN, IL6, IL17A, MMP7, SERPINE1, TFF2, TLR2, ABCB6, RBM45, ACTB, ADRB3, JAG1, ANXA1, BDKRB1, BDKRB2,
CYP2C9, ACE, EDN1, EFNA5, F3, FN1, GAST, FUT4, GABPA, GH1, GPX1, GSTM1, HIF1A, HLA-DPA1, HLA-DPB1, HMGB1, HNMT, HSPA9, IGF1, IL1A, IL2, IL11, INS, ITGAX, KDR,
KLK1, LGALS1, MET, MLN, MT-CO1, NUCB2, SERPINB2, PGC, PLAU, PLG, PPARG, SDC1, CXCL12, SOD1, SOD2, SRF, TAC1, ADAM17, TERT, TGFA, TGFB1, TLR1, VCAM1, VIP, DMC1,
MGLL, GAL, IL23A, HID1, MIR181C, POTEF, C20orf181, LINC01672, PERCC1

Disease: Gastric ulcer
UMLS: C0038358
